succinate-CoA ligase complex
Sus scrofa, Gene Ontology annotations

A heterodimeric enzyme complex, usually composed of an alpha and beta chain. Functions in the TCA cycle, hydrolyzing succinyl-CoA into succinate and CoA, thereby forming ATP or GTP.

Identifier: GO:0042709
Parent terms: is a tricarboxylic acid cycle heteromeric enzyme complex
Child terms with annotated genes: succinate-CoA ligase complex (ADP-forming) (2); succinate-CoA ligase complex (GDP-forming) (1)
Aspect: cellular component
Evidence codes: IBA biological aspect of ancestor

Genes annotated directly (2):
- SUCLA2 (succinate-CoA ligase ADP-forming subunit beta): part of, IBA
- SUCLG2 (succinate-CoA ligase GDP-forming subunit beta): part of, IBA

Further genes annotated to more specific terms (1):
- SUCLG1 (succinate-CoA ligase GDP/ADP-forming subunit alpha)
